# MP_OPTIC_NERVE_ATROPHY

Organism: Mus musculus
Source: MSigDB 2026.2.Mm, Mammalian Phenotype Ontology

acquired diminution of the size of the optic nerve, associated with wasting as from death and reabsorption of cells, diminished cellular proliferation, decreased cellular volume, pressure, ischemia, malnutrition, reduced function or malfunction, or hormonal changes

Members (10):
- Bbs4 (Bardet-Biedl syndrome 4)
- Elp1 (elongator complex protein 1)
- Mettl23 (methyltransferase like 23)
- Ndufs4 (NADH:ubiquinone oxidoreductase core subunit S4)
- Prss56 (serine protease 56)
- Rpl24 (ribosomal protein L24)
- Rybp (RING1 and YY1 binding protein)
- Sh3pxd2b (SH3 and PX domains 2B)
- Slc25a46 (solute carrier family 25, member 46)
- Taco1 (translational activator of mitochondrially encoded cytochrome c oxidase I)

Exact source: MP:0001059
